Organism: Homo sapiens
Source: Orphanet rare diseases and associated genes

Associated genes (1):
- ATN1 (atrophin 1): disease-causing germline mutation(s)

Disease: Dentatorubral pallidoluysian atrophy
A rare subtype of autosomal dominant cerebellar ataxia type I characterized by involuntary movements, ataxia, epilepsy, mental disorders, cognitive decline and prominent anticipation.
Identifier: ORPHA:101
Parent terms: is a Autosomal dominant cerebellar ataxia type IV; is a Huntington disease-like syndrome
